Acanthoscurria rondoniae: curated Gene Ontology annotations
Source: UniProt-GOA
Evidence codes: IDA direct assay

extracellular region (cellular component, GO:0005576)
- B3EWP8 (Rondonin): located in, IDA PMID:24371568

defense response to fungus (biological process, GO:0050832)
- B3EWP8: involved in, IDA PMID:24371568
